Organism: Drosophila melanogaster
Source: Alliance of Genome Resources disease annotations
Evidence codes: IEA electronic annotation

Associated genes (28):
- Ae2 (Anion exchanger 2): implicated via orthology, IEA based on SLC4A1 (Hsa)
- Ank (Ankyrin): implicated via orthology, IEA based on Ank1 (Mmu)
- Cbs (Cystathionine beta-synthase): implicated via orthology, IEA based on CBS (Hsa)
- CG10226 (uncharacterized protein): implicated via orthology, IEA based on ABCB1 (Hsa)
- CG14694 (uncharacterized protein): implicated via orthology, IEA based on SLC19A1 (Hsa)
- CG17036 (uncharacterized protein): implicated via orthology, IEA based on SLC19A1 (Hsa)
- CG2964 (uncharacterized protein): implicated via orthology, IEA based on Pklr (Mmu)
- CG6574 (uncharacterized protein): implicated via orthology, IEA based on SLC19A1 (Hsa)
- CG7069 (uncharacterized protein): implicated via orthology, IEA based on Pklr (Mmu)
- CG7140 (uncharacterized protein): implicated via orthology, IEA based on G6PD (Hsa)
- CG7362 (uncharacterized protein): implicated via orthology, IEA based on Pklr (Mmu)
- Drip (drip): implicated via orthology, IEA based on Aqp4 (Mmu)
- Eglp1 (Entomoglyceroporin 1): implicated via orthology, IEA based on Aqp4 (Mmu)
- Eglp2 (Entomoglyceroporin 2): implicated via orthology, IEA based on Aqp4 (Mmu)
- Eglp4 (Entomoglyceroporin 4): implicated via orthology, IEA based on Aqp4 (Mmu)
- Eph (Eph receptor tyrosine kinase): marker via orthology, IEA based on Ephb3 (Rno)
- FoxP (Forkhead box P): marker via orthology, IEA based on FOXP3 (Hsa)
- glob1 (globin 1): implicated via orthology, IEA based on HBB (Hsa)
- Hasp (Hig-anchoring scaffold protein): implicated via orthology, IEA based on CR1 (Hsa)
- Ho (Heme oxygenase): implicated via orthology, IEA based on Hmox1 (Mmu)
- Mdr49 (Multi drug resistance 49): implicated via orthology, IEA based on ABCB1 (Hsa)
- Mdr50 (Multi drug resistance 50): implicated via orthology, IEA based on ABCB1 (Hsa)
- Mdr65 (Multi drug resistance 65): implicated via orthology, IEA based on ABCB1 (Hsa)
- Nos (Nitric oxide synthase): implicated via orthology, IEA based on NOS2 (Hsa)
- PyK (Pyruvate kinase): implicated via orthology, IEA based on Pklr (Mmu); IEA based on PKLR (Hsa)
- Snmp1 (Sensory neuron membrane protein 1): implicated via orthology, IEA based on CD36 (Hsa)
- Snmp2 (Sensory neuron membrane protein 2): implicated via orthology, IEA based on CD36 (Hsa)
- Zw (Zwischenferment): implicated via orthology, IEA based on G6PD (Hsa)

Further genes annotated to more specific terms (7):
Ance-3 Cyp304a1 Cyp305a1 Acer Cyp18a1 vn Cyp303a1

Disease: malaria
A parasitic protozoa infectious disease characterized as a vector-borne infectious disease caused by the presence of protozoan parasites of the genus Plasmodium in the red blood cells, transmitted from an infected to an uninfected individual by the bite of anopheline mosquitoes, and characterized by periodic attacks of chills and fever that coincide with mass destruction of blood cells and the release of toxic substances by the parasite at the end of each reproductive cycle.
Identifier: DOID:12365
Synonyms: ICAM1-RELATED CONDITION; induced malaria; MALS; marsh fever; NCR3-RELATED CONDITION; NOS2-RELATED CONDITION
Parent terms: is a parasitic infectious disease; is a parasitic protozoa infectious disease
Child terms with annotated genes: Plasmodium falciparum malaria (6); cerebral malaria (3)
